Organism: Mus musculus
Source: Gene Ontology annotations
Aspect: biological process
Evidence codes: IEA electronic annotation; ISO sequence orthology; ISS sequence or structural similarity

Genes annotated directly (4):
- Dhx58 (DExH-box helicase 58): involved in, ISS; IEA; ISO
- Riok3 (RIO kinase 3): involved in, IEA; ISO
- C1qbp (complement component 1, q subcomponent binding protein): involved in, ISS; ISO
- Tkfc (triokinase, FMN cyclase): involved in, ISS; IEA; ISO

GO term: negative regulation of MDA-5 signaling pathway
Any process that stops, prevents, or reduces the frequency, rate or extent of the series of the MDA-5 signaling pathway.
Identifier: GO:0039534
Synonyms: negative regulation of IFIH1 signaling pathway; negative regulation of MDA-5 signalling pathway; negative regulation of MDA5 signaling pathway; negative regulation of melanoma differentiation-associated gene 5 signaling pathway
Parent terms: is a negative regulation of cytoplasmic pattern recognition receptor signaling pathway; is a regulation of MDA-5 signaling pathway
Regulates: negatively regulates MDA-5 signaling pathway
